# autosomal dominant tubulointerstitial kidney disease 4

Organism: Rattus norvegicus
Source: Alliance of Genome Resources disease annotations
Evidence codes: IEA electronic annotation

An autosomal dominant tubulointerstitial kidney disease characterized by early-onset anemia and increased serum uric acid with a bland urinalysis and without proteinuria that has material basis in heterozygous mutation in the renin gene on chromosome 1q32.

Associated genes (1):
- Ren (renin): implicated via orthology, IEA based on REN (Hsa)

Identifier: DOID:0061119
Synonyms: ADTKD4; early-onset hyperuricemia, anemia, and progressive kidney failure; familial juvenile hyperuricemic nephropathy 2; FAMILIAL JUVENILE HYPERURICEMIC NEPHROPATHY TYPE 2; HNFJ2
Parent terms: is a autosomal dominant tubulointerstitial kidney disease; is a kidney failure; is a anemia
